# Gamma-delta T Cell Activation (GO:0046629)

Organism: Homo sapiens
Source: Enrichr library GO Biological Process 2026
Set type: genes annotated to a Gene Ontology biological process
Resource: http://www.geneontology.org/

Genes (10):
CD247, CD3E, CD3G, CXADR, ITK, JAML, MICA, MICB, SOX13, TCF7
